# actin-mediated cell contraction (GO:0070252)

Organism: Homo sapiens
Source: miEAA, GO Annotations indirect mature

microRNAs (125):
- hsa-miR-3167
- hsa-miR-219b-3p
- hsa-miR-129-5p
- hsa-miR-6514-3p
- hsa-miR-7158-3p
- hsa-miR-548x-3p
- hsa-miR-5193
- hsa-miR-1290
- hsa-miR-4684-5p
- hsa-miR-4790-3p
- hsa-miR-548j-3p
- hsa-miR-3165
- hsa-miR-203b-3p
- hsa-miR-4435
- hsa-miR-633
- hsa-miR-3160-5p
- hsa-miR-1272
- hsa-miR-186-3p
- hsa-miR-665
- hsa-miR-3202
- hsa-miR-631
- hsa-miR-660-3p
- hsa-miR-6747-3p
- hsa-miR-6884-5p
- hsa-miR-24-1-5p
- hsa-miR-125a-3p
- hsa-miR-4485-5p
- hsa-miR-1322
- hsa-miR-7160-5p
- hsa-miR-1-3p
- hsa-miR-1250-3p
- hsa-miR-6808-5p
- hsa-miR-4722-5p
- hsa-miR-501-3p
- hsa-miR-4695-5p
- hsa-miR-8070
- hsa-miR-485-5p
- hsa-miR-3675-3p
- hsa-miR-4768-5p
- hsa-miR-764
- hsa-miR-6821-3p
- hsa-miR-876-5p
- hsa-miR-548am-3p
- hsa-miR-6079
- hsa-miR-548c-3p
- hsa-miR-651-3p
- hsa-miR-24-2-5p
- hsa-miR-4680-5p
- hsa-miR-4768-3p
- hsa-miR-4478
- hsa-miR-4434
- hsa-miR-588
- hsa-miR-640
- hsa-miR-548s
- hsa-miR-383-3p
- hsa-miR-6873-3p
- hsa-miR-5690
- hsa-miR-767-5p
- hsa-miR-3664-3p
- hsa-miR-940
- hsa-miR-302f
- hsa-miR-6847-3p
- hsa-miR-512-5p
- hsa-miR-548aj-3p
- hsa-miR-6131
- hsa-miR-4433a-3p
- hsa-miR-548x-5p
- hsa-miR-7850-5p
- hsa-miR-548ah-3p
- hsa-miR-6771-3p
- hsa-miR-4701-5p
- hsa-miR-4284
- hsa-miR-5703
- hsa-miR-4531
- hsa-miR-150-5p
- hsa-miR-548f-5p
- hsa-miR-548aq-3p
- hsa-miR-1827
- hsa-miR-510-5p
- hsa-miR-548aw
- hsa-miR-4533
- hsa-miR-548ae-3p
- hsa-miR-4755-3p
- hsa-miR-5004-3p
- hsa-miR-3663-5p
- hsa-miR-3140-3p
- hsa-miR-548aj-5p
- hsa-miR-4635
- hsa-miR-514b-3p
- hsa-miR-3119
- hsa-miR-363-3p
- hsa-miR-3934-5p
- hsa-miR-6811-3p
- hsa-miR-378a-5p
- hsa-miR-548g-5p
- hsa-miR-3187-3p
- hsa-miR-4516
- hsa-miR-130b-5p
- hsa-miR-502-3p
- hsa-miR-7110-3p
- hsa-miR-1468-3p
- hsa-miR-888-5p
- hsa-miR-8071
- hsa-miR-3929
- hsa-miR-5693
- hsa-miR-6790-3p
- hsa-miR-3149
- hsa-miR-514a-3p
- hsa-miR-6759-3p
- hsa-miR-4802-3p
- hsa-miR-6817-3p
- hsa-miR-6880-5p
- hsa-miR-5195-5p
- hsa-miR-24-3p
- hsa-miR-6893-5p
- hsa-miR-214-5p
- hsa-miR-4753-3p
- hsa-miR-153-5p
- hsa-miR-3661
- hsa-miR-4649-3p
- hsa-miR-3913-3p
- hsa-miR-7977
- hsa-miR-489-3p
- hsa-miR-483-3p
- hsa-miR-6833-3p
